Organism: Homo sapiens
Source: SynGO expert annotations, shown on human orthologs

Genes annotated directly (10):
- ADD2 (adducin 2): (Intact tissue, Genetic transformation, Over-expression, Confocal, Western blot) PMID 21435558
- ADGRL3 (adhesion G protein-coupled receptor L3): (Intact tissue, Cultured neurons, Non-neuronal tissue, Genetic transformation, Over-expression, Antibody, Confocal, Whole-cell patch clamp, Electrophysiology) PMID 30792275
- CADM1 (cell adhesion molecule 1): (Intact tissue, Genetic transformation, Electron Microscopy, Confocal, Electrophysiology) PMID 21145003
- CDH9 (cadherin 9): (Intact tissue, Cultured neurons, RNAi / shRNA, Over-expression, Electron Microscopy, Confocal) PMID 21867881
- ERBB4 (erb-b2 receptor tyrosine kinase 4): (Intact tissue, Genetic transformation, Confocal, Field recordings) PMID 20393464
- NRG3 (neuregulin 3): (Intact tissue, Cultured neurons, Genetic transformation, Antibody, Confocal) PMID 30049711
- NRXN1 (neurexin 1): (Intact tissue, Cultured neurons, Non-neuronal tissue, Genetic transformation, RNAi / shRNA, Over-expression, Wide-field fluorescence, Whole-cell patch clamp, IP + WB/MSMS) PMID 31995730
- SYDE1: (Intact tissue, Genetic transformation, Antibody, Electron Microscopy, Super resolution, Confocal, Whole-cell patch clamp) PMID 20176924
- SYDE2: (Intact tissue, Genetic transformation, Antibody, Electron Microscopy, Super resolution, Confocal, Whole-cell patch clamp) PMID 20176924
- TRAF6 (TNF receptor associated factor 6): (Cultured neurons, RNAi / shRNA, Antibody, Antagonist / agonist, Whole-cell patch clamp, Electrophysiology, Confocal) PMID 33363141

Further genes annotated to more specific terms (157):
ABL1, AFDN, APP, ARF6, ARHGAP12, ARHGAP33, ARHGEF15, ARHGEF9, ASIC1, ASIC2, ATG9A, C1QL2, C1QL3, CARMIL3, CASKIN1, CBLN1, CC2D1A, CHD4, CLSTN3, CNTN5, CPEB3, CRIPT, CRK, CRKL, CRMP1,
CRTAC1, CSMD2, CTNNB1, CYFIP2, DCLK1, DCX, DOCK1, DOCK10, DOCK4, DOCK7, DPYSL2, DVL1, EEF1A1, EEF1A2, EFNB1, EFNB2, ELAVL2, ELMO1, EPHB2, EXOC7, FAM107A, FARP1, FGFR1, FLRT2, FZD1,
FZD5, GAP43, GNA13, GPC4, GRID2, HTR4, ICAM5, IGSF11, IL1RAP, IL1RAPL1, IL1RAPL2, IQGAP1, L1CAM, LATS1, LRFN1, LRFN3, LRFN4, LRFN5, LRP4, LRRC4B, LRRTM1, LRRTM2, LRRTM3, LRRTM4, LZTS1,
LZTS3, MAP1B, MARK1, MDGA1, MDGA2, NAE1, NCKIPSD, NECTIN3, NEDD8, NEURL1, NLGN1, NLGN2, NLGN3, NLGN4X, NPTX1, NPTXR, NRG1, NRG2, NRXN2, NRXN3, NTN1, NTNG2, NTRK3, NUMB, NUMBL,
OGT, PALM, PCDH7, PDLIM5, PODXL, PPFIA1, PPFIA2, PPFIA3, PPFIA4, PPFIBP2, PPP1R9B, PRICKLE1, PRICKLE2, PSD, PTK2B, PTPN1, PTPRD, PTPRS, PUM2, RAC1, RAC3, RAP2A, RAPH1, RHOG, RTN4,
RTN4R, S1PR2, SAMD4A, SDC2, SDCBP, SEMA4C, SEMA4D, SENP1, SIGMAR1, SIPA1L1, SLC12A5, SLITRK1, SLITRK2, SLITRK3, SPTBN2, SRCIN1, SRGAP2, SRGAP2B, SRGAP2C, SRGAP3, SRPX2, SYNDIG1, TRIM47, UBE2M, UBE3B,
USP9X, VLDLR, VPS35, WNT3A, WNT5A, WNT7A, ZDHHC8

Synaptic term: synapse assembly
Identifier: GO:0007416
Parent terms: under synapse organization
Child terms with annotated genes: presynapse assembly (15); regulation of synapse assembly (117); postsynaptic specialization assembly (40); postsynaptic membrane assembly (1)
